AFG2B (Homo sapiens): relations recorded in curated interaction databases

AFG2B interacts with ADGRE5 (BioGRID) [PMID 33961781]; AFG2A (IntAct/BioGRID) [PMID 26472760, 28514442, 33961781]; AIRIM (IntAct/BioGRID) [PMID 28514442, 33961781]; ANAPC2 (BioGRID) [PMID 34079125]; ATG16L1 (BioGRID) [PMID 37689310]; B4GALT2 (BioGRID) [PMID 33961781]; BAP1 (BioGRID) [PMID 35446349]; BRD1 (BioGRID) [PMID 31753913]; BRD7 (BioGRID) [PMID 30940648]; CAMKMT (BioGRID) [PMID 26186194, 33961781]; CAPN2 (BioGRID) [PMID 33961781]; CCNF (BioGRID) [PMID 36114006]; CCZ1 (BioGRID) [PMID 33961781]; CCZ1B (BioGRID) [PMID 33961781]; CEP135 (IntAct) [PMID 35709258]; CFAP161 (IntAct/BioGRID) [PMID 27173435]; CINP (IntAct/BioGRID) [PMID 28514442, 33961781]; CLEC11A (BioGRID) [PMID 33961781]; CLEC16A (BioGRID) [PMID 36538041]; CUL3 (IntAct/BioGRID) [PMID 21145461, 35563538]; DDRGK1 (BioGRID) [PMID 32807901]; DHX32 (BioGRID) [PMID 33961781]; DKKL1 (IntAct/BioGRID) [PMID 28514442, 33961781]; EFTUD2 (BioGRID) [PMID 28515276]; EMILIN1 (BioGRID) [PMID 33961781].
AFG2B interacts with EXOSC4 (IntAct/BioGRID) [PMID 26496610]; FAM174A (BioGRID) [PMID 33961781]; FAS (IntAct/BioGRID) [PMID 26186194, 28514442, 33961781]; FBXW11 (BioGRID) [PMID 25515538]; FBXW5 (BioGRID) [PMID 33961781]; FIRRM (IntAct/BioGRID) [PMID 26496610]; FMN2 (IntAct/BioGRID) [PMID 28514442, 33961781]; GFOD1 (BioGRID) [PMID 26186194]; GPR45 (BioGRID) [PMID 33961781]; H4C1 (BioGRID) [PMID 30804502]; H4C11 (BioGRID) [PMID 30804502]; H4C12 (BioGRID) [PMID 30804502]; H4C13 (BioGRID) [PMID 30804502]; H4C14 (BioGRID) [PMID 30804502]; H4C15 (BioGRID) [PMID 30804502]; H4C16 (BioGRID) [PMID 30804502]; H4C2 (BioGRID) [PMID 30804502]; H4C3 (BioGRID) [PMID 30804502]; H4C4 (BioGRID) [PMID 30804502]; H4C5 (BioGRID) [PMID 30804502]; H4C6 (BioGRID) [PMID 30804502]; H4C8 (BioGRID) [PMID 30804502]; H4C9 (BioGRID) [PMID 30804502]; HERC1 (BioGRID) [PMID 33961781]; HNF4A (BIND) [PMID 14988562].
AFG2B interacts with HSCB (IntAct/BioGRID) [PMID 28380382]; HSPA1A (BioGRID) [PMID 28514442, 33961781]; HSPA1B (BioGRID) [PMID 28514442, 33961781]; HSPA7 (BioGRID) [PMID 28514442, 33961781]; HSPA8 (IntAct/BioGRID) [PMID 28514442, 33961781]; IFT122 (BioGRID) [PMID 33961781]; IFT81 (IntAct/BioGRID) [PMID 26186194, 28514442, 33961781]; JUN (IntAct) [PMID 25609649]; KIF14 (BioGRID) [PMID 31586073]; KIF20A (BioGRID) [PMID 31586073]; KLHL14 (BioGRID) [PMID 33961781]; LDHD (IntAct/BioGRID) [PMID 26496610]; LMBR1L (BioGRID) [PMID 31073040]; LMNB2 (BioGRID) [PMID 33961781]; LRBA (BioGRID) [PMID 33961781]; LZTS2 (BioGRID) [PMID 29395067]; MAP1B (BioGRID) [PMID 35777956]; MARCHF7 (BioGRID) [PMID 33961781]; METTL3 (IntAct/BioGRID) [PMID 29507755]; MRPL4 (IntAct/BioGRID) [PMID 26186194, 28514442, 33961781]; MTR (IntAct/BioGRID) [PMID 28514442, 33961781]; NTRK1 (BioGRID) [PMID 25921289]; NXF1 (BioGRID) [PMID 22658674]; PALD1 (BioGRID) [PMID 33961781]; PLEKHG7 (BioGRID) [PMID 33961781].
AFG2B interacts with PLK1 (BioGRID) [PMID 25659891]; PRNP (BioGRID) [PMID 36543142]; PRPS2 (BioGRID) [PMID 33961781]; RC3H1 (BioGRID) [PMID 30209976]; RC3H2 (BioGRID) [PMID 30209976]; RCCD1 (BioGRID) [PMID 33961781]; RECQL4 (BioGRID) [PMID 33961781]; RIPK4 (IntAct/BioGRID) [PMID 26972000, 28514442, 33961781]; RNF113A (BioGRID) [PMID 35819319]; RPL10 (IntAct/BioGRID) [PMID 26496610]; RPL13 (BioGRID) [PMID 33961781]; RPL15 (BioGRID) [PMID 33961781]; SF3B3 (BioGRID) [PMID 33961781]; SIRT6 (BioGRID) [PMID 34244565]; SKAP2 (BioGRID) [PMID 33961781]; SNRNP70 (BioGRID) [PMID 29802200]; SNW1 (IntAct/BioGRID) [PMID 20467437]; SPHK1 (BioGRID) [PMID 33961781]; SQSTM1 (BioGRID) [PMID 33545068]; SSH3 (BioGRID) [PMID 27432908]; STK4 (IntAct) [PMID 23386615]; SUMO2 (BioGRID) [PMID 32786267]; SYK (IntAct/BioGRID) [PMID 32707033]; TANGO6 (BioGRID) [PMID 33961781]; TBL3 (BioGRID) [PMID 33961781].
AFG2B interacts with THTPA (BioGRID) [PMID 33961781]; TIMD4 (BioGRID) [PMID 33961781]; TIMM13 (BioGRID) [PMID 33961781]; TIMM8A (BioGRID) [PMID 33961781]; TMEM25 (IntAct/BioGRID) [PMID 26186194, 28514442, 33961781]; TNIP2 (BioGRID) [PMID 27609421]; TRIM66 (BioGRID) [PMID 31753913]; TRIM67 (BioGRID) [PMID 36215168]; USB1 (BioGRID) [PMID 33961781]; WDR6 (BioGRID) [PMID 33961781]; WRAP53 (BioGRID) [PMID 33961781]; WRAP73 (BioGRID) [PMID 33961781]; XPO1 (BioGRID) [PMID 26673895]; XRCC3 (IntAct/BioGRID) [PMID 26496610]; ZUP1 (BioGRID) [PMID 29576527].